Organism: Sus scrofa
Source: Gene Ontology annotations
Aspect: biological process
Further genes annotated only to more specific terms: 575
Evidence codes: IBA biological aspect of ancestor; IEA electronic annotation

Genes annotated directly (2):
- PALS1 (protein associated with LIN7 1, MAGUK p55 family member): involved in, IBA
- LRP4 (LDL receptor related protein 4): involved in, IBA

Genes annotated directly: involved in, IEA (6):
FAT4, GSX2, PTF1A, SIX4, FGFR1, THOC2

GO term: generation of neurons
The process in which nerve cells are generated. This includes the production of neuroblasts and their differentiation into neurons.
Identifier: GO:0048699
Synonyms: neuron generation
Parent terms: is a neurogenesis
Child terms with annotated genes: neuron migration (43); neuroblast proliferation (10); neuroblast differentiation (2); forebrain generation of neurons (24); neuron differentiation (542)
